negative regulation of axon extension (GO:0030517)
Caenorhabditis elegans, WormEnrichr library GO Biological Process 2018

Set type: genes annotated to a Gene Ontology biological process

Genes (13):
- smp-2 (Sema domain-containing protein)
- clec-38 (C-type lectin domain-containing protein 38)
- glo-4 (X-linked retinitis pigmentosa GTPase regulator homolog)
- smp-1 (Sema domain-containing protein;Semaphorin-1A)
- slt-1 (Slit homolog 1 protein)
- rpm-1 (E3 ubiquitin-protein ligase rpm-1)
- unc-40 (Netrin receptor unc-40)
- efa-6 (Exchange factor for Arf-6)
- fsn-1 (F-box/SPRY domain-containing protein 1)
- unc-119 (Protein unc-119)
- vhp-1 (Tyrosine-protein phosphatase vhp-1;protein-tyrosine-phosphatase)
- ppm-2 (putative protein phosphatase 2C T23F11.1)
- mab-20 (Semaphorin-2A)
